Organism: Homo sapiens
Source: miEAA, miRPathDB GO Molecular function mature

microRNAs (12):
hsa-miR-376c-3p, hsa-miR-497-5p, hsa-miR-195-5p, hsa-miR-376a-3p, hsa-miR-125b-5p, hsa-miR-583, hsa-miR-15b-5p, hsa-miR-16-5p, hsa-miR-486-5p, hsa-miR-448, hsa-miR-378a-3p, hsa-miR-139-5p

microRNA set: insulin receptor substrate binding
